Set: IL7R -> FOXO/NF-kB Signaling
Species: Homo sapiens
Database: Enrichr library Elsevier Pathway Collection
Set type: genes taking part in a curated pathway
Resource: http://www.transgene.ru/disease-pathways/

Genes (12):
- AKT1 (AKT serine/threonine kinase 1)
- FOXO1 (forkhead box O1)
- FOXO3 (forkhead box O3)
- FYN (FYN proto-oncogene, Src family tyrosine kinase)
- IL2RG (interleukin 2 receptor subunit gamma)
- IL7 (interleukin 7)
- IL7R (interleukin 7 receptor)
- JAK1 (Janus kinase 1)
- JAK3 (Janus kinase 3)
- LYN (LYN proto-oncogene, Src family tyrosine kinase)
- NFKBIA (NFKB inhibitor alpha)
- PDPK1 (3-phosphoinositide dependent protein kinase 1)
